Organism: Homo sapiens
Source: ChEA3 tissue library, liver
Content: genes co-expressed with the factor in samples of this tissue

Co-expressed genes (300):
CSNK1E ILF3 ARHGEF17 ABR TP53BP1 RAI1 ATN1 DPF2 SMG6 CLSTN1 LZTS2 HNRNPUL1 SMARCA4 YEATS2 GPR173 TMEM132A SYNGAP1 NT5DC2 PLCG1 MYO9B MTCL2 PACS2 CEP89 SMARCC1 PHF21A
EIF3L ANTXR1 ZMIZ1 EEF1G LIMK1 POLR3D ZNF532 NXN PIP5K1A PHC1 HOMER3 PLXND1 ABL1 TMEM184B TRPC1 ARHGEF2 EPN2 HDAC7 RBFOX2 BAZ2A PTPN14 DLG3 PLEKHG4 FXR1 RBMS2
MECP2 DDX17 NISCH KLC1 PTPDC1 MMS19 PHLDB1 CYTH3 COPG2 ZNF142 SPIN1 CHST10 CRMP1 ADGRA2 POGZ TMEM237 RUNX1 TRIM28 KDM5B PPP2R3B DTX3 DBN1 DCTN1 PLXNA1 ACIN1
PLEKHG2 TBC1D10B PRRC2A DENND5A TRRAP KIRREL1 RAVER2 PLEKHG5 SIPA1L3 TNPO2 SCRN1 KDM3B DOCK1 KIAA0753 ZBTB12 RBM15B SEPTIN8 LLGL1 DIDO1 ARNT2 STRN4 TRIO EEF2 TSPYL3 CBL
SPINDOC MACROH2A1 DMWD CAPRIN1 YLPM1 DZIP1L CHSY1 CCDC102A DCAF16 FBXL19 ANKLE2 SGSM2 DVL3 FGD1 GNL1 CBX1 NUDT11 MAU2 PAFAH1B1 ZNF609 ZNF521 SUGP2 CTB-50L17.10 RABGAP1 APP
NLGN2 USP22 KIF7 IFT140 CHD3 HMGA2 BTBD2 SIN3B UBE2Z MTA1 EXOC7 SPATS2 TNRC18 PLCB4 PACS1 ERCC3 PRRC2B SERPINH1 KDM1A CERS1 DGKH PIP5K1C ENAH ARID1A RPGRIP1L
RTL10 SIX4 ZNF8 PIGG SLC39A13 FGFR1 BICD1 GOLGA3 SAMD4B IGF1R CACNB3 LEF1 ZNF827 ZNF286A ZNF853 CBX5 PKN1 CCDC97 UAP1L1 EIF3F ZBTB4 RPL15 ZNF514 SNRNP200 PRDM11
RILPL1 PKD1P6 KMT2A ADAMTS7 MAML2 ANKRD11 BCL9 SOCS7 CBFA2T2 MXRA8 GJC1 GPR161 UBR5 FBXO41 EHMT2 GPC4 PI4KB TTC3 CHD4 NOTCH3 MAN1B1 CAMSAP1 PLCB3 CTBP2 STK32B
EEF1A1 ETV5 ZNF607 ZSWIM4 PPM1F TRERF1 PIEZO1 IFT172 TRAF3 RPS6 ZNF74 DNAJC18 ARHGAP1 RNPS1 TNKS ZNF783 DCTN5 GLI1 ADAM17 INTS3 CACNB1 RPLP0 GARRE1 FOXK2 HSP90AB1
GNA12 IMPDH2 MEX3A RALGAPB AP2B1 GDF11 ZNF236 DIP2A CABIN1 EXOC4 RCC2 CUL7 TCF12 TTLL4 NUMA1 PABPC4 SPTLC2 ARL10 DDHD2 IPO9 MAP3K12 ZMYM4 RPSA MED12 MYO1C
NAT14 ANKS6 GNB3 NEO1 PTBP1 RPS4X ADARB1 MYH9 RERE ARHGEF10 CDC37 GTF3C1 SLC25A6 CREBBP DOCK6 BAHCC1 CDH24 PTX4 ANKRD52 TGFBRAP1 RPS18 NSD2 NSD1 CHST14 EIF3H
FKBP10 EP400 AZIN2 HNRNPA1 WIZ CERS5 RP11-382A20.3 HIF1AN METRNL CPSF6 PRAG1 PFKM CCAR2 ITGB5 GLG1 CEP250 SLC35E2B KHDRBS1 SMAD6 MAML1 QARS SIX1 RANBP3 OGT FRAS1

Transcription factor: ZNF496 (zinc finger protein 496)
